Fc receptor mediated inhibitory signaling pathway
Rattus norvegicus, Gene Ontology annotations

The series of molecular signals generated as a consequence of the binding of the Fc portion of an immunoglobulin by an Fc receptor capable of inhibiting an immune effector process contributing to an immune response. The Fc portion of an immunoglobulin is its C-terminal constant region.

Identifier: GO:0002774
Synonyms: Fc receptor mediated inhibitory signalling pathway; Fc-receptor mediated inhibitory signaling pathway
Parent terms: is a immune response-inhibiting cell surface receptor signaling pathway
Aspect: biological process
Evidence codes: ISO sequence orthology; ISS sequence or structural similarity

Genes annotated directly (2):
- Lilrb4 (leukocyte immunoglobulin like receptor B4): involved in, ISO
- Lyn (LYN proto-oncogene, Src family tyrosine kinase): involved in, ISS; ISO
